Organism: Homo sapiens
Source: Enrichr library ARCHS4 TFs Coexp
Set type: genes whose expression correlates most with the named gene across public RNA-seq samples
Resource: http://amp.pharm.mssm.edu/archs4

Genes (299):
CHRNA7, C12orf76, FBXO15, CFAP69, CDKL5, ZNF674, NOPCHAP1, CTD-2521M24.4, GTF2IP7, HTRA4, ZNF347, YWHAQP5, SCAI, C2orf92, C12orf60, FAM47E, ZDHHC15, ZSCAN30, RP5-1063M23.3, DISP2, XKR9, GALR1, ARHGAP28, SDCCAG8, DLX6,
ZNF333, XRCC2, SHISA9, FAM228B, PGM5P2, CACNB4, RP11-526A4.1, ZNF621, SZT2, WDPCP, ZNF670-ZNF695, FAM241A, XKR4, CTD-2554C21.2, RASEF, MBD5, HLA-L, ANKRD20A19P, ZNF814, GNRHR2, KCNB1, ASPA, DCDC1, GSG1, SLC9A4,
ZNF562, CFL1P1, IGFL4, CFAP97D1, N4BP2L2, PCBD2, CYP46A1, CCDC125, PRDM7, NPFFR1, CYB5R5, ACOT11, OPRM1, ADAMTSL3, LINC02898, AP4S1, SH2D6, ZNF8, ALG11, IZUMO2, RP11-455G16.1, GSTO2, SLC22A25, EPB41L4A, RP11-169L17.3,
EFCAB6, RP11-536C10.3, PGBD4, ZNF583, CHST12, EFHC1, ZNF37BP, CCDC144A, RP11-386I23.1, P2RX5-TAX1BP3, POTEC, SULT1C5P, ASB18, RP11-10O17.1, ROCK1P1, AGO3, TSPAN10, ZNF788P, F2RL3, RP11-270M14.1, TIGD1, FRK, RP11-453N18.1, ATP9B, LYPD5,
TRMT9B, ZNF713, GADL1, SPATA6L, ZNF969P, ANKRD20A3P, PRDM5, MGAT4C, HNRNPA1P54, FRRS1L, BLOC1S6, C4orf36, FSIP2, RPS6KA5, PCDHA4, GLIPR1L2, C1orf167, AP006285.1, ZNF829, FUT1, TCAF2, HTN3, EFCAB5, LYRM2, UNC80,
RP11-153M7.3, ABRAXAS1, TEX35, MIPOL1, NEGR1, RGPD5, SHC4, LRP12, KIAA1328, DDHD1, EPPIN, MAGI2, RP11-402K9.1, TSLIG3C, AC156455.2, ERVW-1, SLC27A5, PDE4C, ETFBKMT, CSTPP1, ZNF506, ASB3, CCDC90B, ZNF891, MTRFR,
RP11-551L14.4, ZNF280D, FOXL2NB, SPINK9, GTF2IRD2, RP11-586D19.1, RAD51D, PKD1L2, ZNF471, SLFN12L, OR7D2, PPP5D1P, CEP43, ZNF470, RDH16, MORN3, ZNF26, ASB4, CYSLTR1, RP11-646I6.3, RPS4XP5, NEDD4, KCNE4, FBXO48, ZBTB8A,
NUGGC, SLC14A2, ADAM32, RP11-749H20.3, AP002962.1, ZFP14, RIMS2, ZNF431, GLB1L3, MYLK3, TMEM116, APOL4, C4BPB, PAAF1, MAS1, TMEM212, AMN1, INSL6, LDHAL6CP, AP006285.2, B4GALNT2, RNFT2, RGSL1, GYG2P1, ORC4,
TEX9, ABCA9, DYNAP, FTO, ATP10B, CATSPER2, RP1-274L7.4, REXO1L1P, SSTR2, PDCD6IPP2, CABP4, ZC3H11D, KCNJ5, HCAR1, ADGRD2, CCDC169, RP5-1000K24.2, POU5F2, RP11-307A17.2, PATE4, PUS7L, CCDC30, SLC35E3, TPH2, CRYBB2P1,
ASTN2, RALGPS1, KCNV1, LHFPL5, RILPL1, CAPS2, KIR3DX1, TLL2, ODF2L, ABCB9, DELEC1, KIAA2012, WHAMMP3, ABCC9, USHBP1, FAM221A, STK33, ZNF382, CFAP92, LINC02210, RPAP2, RP11-1016B18.1, ZKSCAN3, ZNF37A, TRAPPC3L,
ZNF793, TPTE2P2, LCN15, KIF6, NXNL2, ZNF665, HYKK, TMEM213, TMEM182, TTC34, OR11A1, ZNF716, OLA1P3, NPAP1, EFCAB3, RP11-74M13.4, AC008072.1, AL023806.1, EFCAB12, AKR1B15, CA5A, TTC7B, ZNF99, CLN5, PLA2G4C,
SRD5A1, GPR137C, FGF13, HTN1, ZNF774, MMS22L, DNAL1, TOGARAM2, MCF2L2, OPHN1, C2orf81, ZBTB8B, ANKLE1, DMAC2L, WTIP, ZNF519, INO80C, RP11-484L7.2, KLF8, TMC2, HELB, MPV17L, INTU, CTC-281F24.3

Gene set: ZNF667 human tf ARCHS4 coexpression
